Organism: Arabidopsis thaliana
Source: Gene Ontology annotations
Aspect: biological process
Evidence codes: IEP expression pattern; IMP mutant phenotype

Genes annotated directly (6):
- CORI3 (Tyrosine transaminase family protein): acts upstream of or within, IEP PMID:11500565
- NFXL1 (NF-X-like 1): acts upstream of or within, IMP PMID:18069941
- NHO1 (Actin-like ATPase superfamily protein): acts upstream of or within, IEP PMID:16123135
- PNG1 (peptide-N-glycanase 1): acts upstream of or within, IEP PMID:17666024
- TRX3 (thioredoxin 3): acts upstream of or within, IMP PMID:17322408
- TRX5 (thioredoxin H-type 5): acts upstream of or within, IMP PMID:17322408

GO term: response to microbial phytotoxin
Any process that results in a change in state or activity of a cell or an organism (in terms of movement, secretion, enzyme production, gene expression, etc.) as a result of a microbial phytotoxin stimulus. A microbial phytotoxin is a chemical substance produced by microbes which is toxic to plants.
Identifier: GO:0010188
Parent terms: is a response to toxic substance
